Organism: Homo sapiens
Source: Harmonizome dataset TargetScan Predicted Nonconserved microRNA Targets
Set type: microRNA
Association: target gene-microRNA associations predicted using nonconserved miRNA seed sequences
Measurement: association by computational motif search

Genes (362):
HLA-DRA, CFAP300, SHE, GPAM, CREM, KRT9, RBFA, SLC26A8, SARAF, NUMBL, RRN3, LILRA5, COL5A1, SERPINB4, SERPINB3, SLAMF9, TAP2, TNMD, DNAJB6, ZNF195, CRYGC, RRP1B, NGLY1, CLHC1, KBTBD13,
LYRM9, SSR2, CSRNP3, ZDHHC21, FAM219B, HNF4A, VPS52, MAP4K3, PLAAT4, NPAP1, SEC24B, CDH5, MS4A12, C5orf63, ZNF365, RPH3AL, GRAP, TNF, SELENOT, FAM133A, TMEM263, LGALS7B, RFLNA, ZNF559-ZNF177, CEP72,
DUOX2, BAIAP2L2, ARPC2, TMEM209, KLHL40, SYNE2, TMEM105, MFRP, RAB1A, BBX, SRP19, ZNF177, ZNF598, ASCL2, NAAA, C1QTNF5, MRRF, ZNF664-RFLNA, LGALS7, A1CF, ZNF419, NLRP1, TMC5, ATP8B3, DBNDD1,
LYPD5, RRP7A, KIAA1549, SIGLEC5, BOC, PJA2, ZNF471, ABLIM1, NEK8, TMEM129, PRMT2IP, TMEM215, TMOD1, PDLIM7, PVR, BAP1, CLEC3A, PAPLN, LMOD1, CCR5, UBA5, SLC25A45, NOD1, RFFL, SULT4A1,
PPP1CB, EEIG1, FOXF2, ZFYVE27, ARG1, STAR, LARP4, ISLR, DIRAS1, GLP1R, DRC4, RAB17, MGME1, FBXL16, B2M, KRTAP17-1, PTGIS, MAP3K9, BIVM, DUOX1, NUDT16, CAMTA1, ERG, NUAK1, ZNF202,
FIBCD1, B3GAT1, EIF1AD, IQSEC1, SPIB, KDM4A, ANKRD45, GPN2, ZNF766, PPARA, PIK3CG, ENTREP2, CYLC2, PMPCA, CLEC6A, PPIF, GYG2, BFAR, IMPA1, PIK3IP1, PAXBP1, NDFIP2, RALGAPA2, SNX21, MON1B,
PLCXD2, C1orf216, NUDT13, FLT1, FAM124A, ZNF197, SH3RF1, ZNF518A, ZNF639, GNGT1, SLC26A7, PXK, VTI1A, MLXIPL, PHETA1, FERRY3, TBC1D26, SYNPO2, MAN2B2, CDHR3, KCNT2, PCDH17, PSMA1, IPMK, NTSR2,
TRAK2, SLC25A23, RND1, PMM2, KEL, MRPS23, PDHB, EBPL, NKAIN1, FANCF, MOCS1, GATA4, SLC51A, MRPL52, SPIRE1, LEFTY2, FZD3, TRMT9B, LARGE1, ZNF234, LEP, SEL1L, WIZ, ZDHHC15, DNAJA1,
ADAM18, NUDT12, ZNF610, KIAA0319, RIMBP2, ZNF169, ECM2, FCRL5, TMEM200B, RAP2A, PTPN20, HTR3B, CELF3, TMEM94, USH2A, MED23, JAK1, SNAI3, LNP1, TLE3, SLC18A2, SESN1, PRKCB, C2orf68, TP53,
CASP14, LRRC15, APC2, LRRC19, SNU13, PPP3R2, PROK2, PIGR, CAND1, CHD5, RNF11, NMUR2, DDX3Y, PYGB, NFAT5, MKLN1, SARM1, SMIM17, IMMP2L, CCDC169, SEPTIN6, APTX, ENOSF1, KIAA0753, ATP2C1,
THBD, MAF, POLR3K, WDR33, FOXJ2, DHRS4L2, PTPN7, KDM4C, LGALS8, MYPN, RELL1, PRRC2C, MAST3, ZFP30, DIO1, MRPS35, UBE2D4, ZWINT, OXNAD1, LBP, SNX19, ZNF684, FAM13B, RNPEP, JRK,
ZBTB47, EPB41L2, C14orf119, TSPAN17, RBM4B, C3orf62, NADK, SLC38A1, MAP1LC3C, LTO1, ARHGAP35, TPP1, SUPT7L, CNST, TRNT1, REEP5, MYRF, PAIP2B, TTC39A, ZP4, DDX56, SHC3, PFKFB4, MFSD12, EMC3,
SRSF6, PEX2, RIT1, SULT1A4, RBM47, SULT1A3, ST8SIA1, FAM217B, FNDC3A, EMC7, DMRTC2, EDARADD, MIF4GD, UAP1L1, PIP5K1A, MEGF8, CNTN2, BMP7, TRMT5, FLT4, FAM111A, MAX, NPHP3, TTLL11, KCNA6,
SVOP, AP2B1, NAA25, TMEM237, CACNA1S, LDB3, FFAR3, PTCHD1, LTBP2, PTGIR, ST7L, HS2ST1, POLH, SNX16, SET, ERO1B, ERBB2, AMOTL2, GNAI3, PROZ, DUSP10, STAT6, ARHGAP21, RGL1, OXTR,
TBCC, SIGLEC14, DHRS7B, LEMD2, LBX2, NT5C, P2RX4, ZFPL1, MAPK1IP1L, SDSL, FLRT3, PPM1E

Set: hsa-miR-3972
Link: http://www.targetscan.org/cgi-bin/targetscan/vert_70/targetscan.cgi?mirg=hsa-miR-3972
